Set: Uvula (IX)
Species: Mus musculus
Database: Enrichr library Allen Brain Atlas
Set type: genes expressed above or below the brain average in a brain structure
Resource: http://www.brain-map.org/

Up-regulated or higher (301):
A2m, Abca12, Ablim1, Acot2, Add3, Aff1, Ahctf1, Als2, Dao, Aph1b, Apoa5, Appl2, Aqp4, Aqp5, Arap1, Arhgap31, Arhgap5, Arhgef26, Arhgef37, Asb2, Asph, Astn2, Atp2a3, B3galnt2, B3gnt5,
Bcar1, Bhmt2, Btg1, C11ORF88, C12ORF29, C12ORF56, C1ORF146, C20ORF141, C3ORF58, Ca7, Calhm2, Card6, Casp8ap2, Casq2, Catsper1, Cbln1, Cbln3, Ccl25, Cdc42ep4, Cdh15, Cdh5, Cep120, Cep76, Cfd, Chd7,
Chn2, Chrnb1, CLCA4, Cldn4, Cltrn, Cnksr3, Col18a1, Col4a5, Col8a1, Coro2b, Creg1, Crhr1, Cryba4, Cxcl14, Cxcr1, Cytip, Cyth3, Dact1, Dcdc5, Dck, Dcn, Dipk1c, Dll4, Dnm3, Dusp10,
Dusp5, En2, Eomes, Exph5, F2rl2, Fam107a, Fam107b, Fam117a, Fem1c, Fgd3, Fgf7, Fgfr4, Fmo4, Fnip2, Foxk2, Foxp4, Fuz, Fzd4, Gabrr2, Galnt13, Gbp2, Gdf10, Gfra3, Gli1, Gm2a,
Gng13, Gpr180, Gpr37l1, Gpr63, Gprc5c, Grid2, Grin2c, Grm1, Grm4, Hbegf, Hcn4, Hepacam, Hes3, Hif3a, Hipk2, Hmmr, Homer3, Hopx, Hpcal1, Hsd11b1, Hspa14, Htr1b, Htr5a, Hunk, Dap,
Icmt, Il16, Inpp4a, Ints11, Iqcf5, Irx4, Itga11, Itga3, Itpripl2, Jup, Kcnk1, Kctd12, KIAA1377, KIAA2026, Kif18b, Kit, Kitl, Klk4, Krt84, Lcat, Nrl, Lcorl, Lfng, Lgi4, Lgr4,
Lhx1, LOC100505767, LOC100507656, Lrig1, Lrp10, Ltbp2, Ly6g5b, Metrn, Mmp24, Mos, Mpeg1, Mrpl9, Msx1, Mtnr1b, Mto1, Mtus1, Mybpc1, Myh13, Nat8b-ps, Neurod1, Nid1, Nkain4, Nmral1, Npff, Ntn1,
Ntn3, Nwd1, Odf2, Ogg1, Or10c1, Or1l8, OR1S1, Or4k1, Otx2, Paqr6, Pask, Pax6, Pcdhgc3, Pcolce, Pcp2, Pcsk4, Pcsk6, Pdcl, Pde1c, Pde5a, Pfas, Pgpep1l, Phactr2, Phc2, Pigg,
Pkd2l2, Pkp3, Plcb3, Plekhg2, Plin2, Plk5, Pltp, Plxdc1, Polr3k, Ppard, Prdm16, Prex2, Prkcd, Prkg1, Prom1, Prpf38b, Prss57, Psd2, Ptch1, Ptpn13, Ptprm, Ptprr, Ptprz1, Rasa4, Rcor2,
Rdh11, Reg3g, Reln, Rfx4, Rnf135, Rnf19b, Rnft1, Rnh1, Rora, Rpgr, Runx3, S1pr1, Sdr42e1, Selenom, Selenon, Serpinh1, Sfxn5, Shisa6, Slc1a6, Slc20a2, Slc22a4, Slc24a4, Slc25a18, Slc35c1, Slc35d1,
Slc35f2, Slc38a5, Slc41a3, Slc4a4, Slc50a1, Slc67a2, Slc9a3, Slmap, Sned1, Snrk, Spag5, Srd5a2, Stap2, Stk17b, Stk36, Strn3, Syne2, Taar5, Tbc1d4, Tbx3, Tex11, Tex261, Tfcp2l1, Them4, Timp4,
Tjp2, Tlr7, Tmem225, Tmem239, Tnc, Tnip3, Trpc3, Ttll5, Uap1l1, Vasn, Vim, VN1R4, Wfdc5, Wif1, Wiz, Wnt3, Wt1, Xpo5, Zbtb42, Zfp182, Zfp593, Zfp865, Zic1, Zic2, Zic3,
ZNF799

Down-regulated or lower (300):
4833439L19Rik 6430548M08Rik Abhd14b Acp2 ACSM2A Actl6b Add2 Agpat4 Ak5 Akap10 Amacr Amfr Anapc4 Ankrd10 Ankrd11 Ankrd46 Ap2s1 Appbp2 Arhgef1 Arl5a Armc5 Armcx1 Armcx2 Arpc1a Arr3
Ascc2 Aspdh Asphd2 Atcay Atg13 Rad54l Avpi1 B3galnt1 Bcl2l2 Bin1 Brd8 Brox C10ORF35 C12ORF10 C1ORF123 C5ORF30 Cacna1h Carhsp1 Cbr1 Ccdc22 Ccdc28a Cdc42ep2 Cer1 Chga Chrm2
Chrm3 Clta Cmas Cnot10 Cntnap2 Cog2 Comt Copb1 Cox7a2 Cox7a2l Crtac1 Csnk1e Ddhd1 Ddi2 Dhrs11 Dhx30 Dhx57 Dap3 Dnajc13 Dnajc21 Dnajc8 Dok3 Drc3 Dus1l Dusp19
Dusp26 Dync1li1 Dynll1 Ect2 Eef1g Eid3 Eif3b Eif3m Eipr1 Enah Epm2aip1 Erlin1 Esco1 Exosc2 Exosc7 Ezh1 Fam110a Fam20b Fam98c Farp2 Fbxo32 Fbxo45 Fermt1 Fgf3 Fkbp3
Frat1 Fto Gabra3 Gabrb3 Gal3st1 Gast Get3 Gga2 Ggt7 Gle1 Gnb1 Gnpat Gramd1a Grin2b H2az1 Habp4 Hbs1l Hectd2 Herc2 Hgsnat Hirip3 Hk1 Hnrnpd Hook2 Hsd17b13
Hsd17b4 Ids Isca1 Kdm4b KIAA0895 Lime1 Lingo1 Lmbr1 Lmbrd1 Lmna Lrrc7 Lsm14a Lyrm2 Mageb16 Mc4r Med6 Memo1 Mettl8 Mical2 Mllt11 Mns1 Mgat1 Pfn2 Mrpl12 Mrpl36
Mtif2 Mtmr6 Myh11 Myh4 N4bp2l1 N4bp2l2 Naca Nans Nars2 Nat8l Ndufb9 Nfx1 Nle1 Nol12 Nol3 Nol6 Nono Nsun2 Nucb2 Nudc Nudt2 Nudt4 Nudt9 Pafah1b2 Pak3
Pank1 Parp8 Pcdh10 Pcsk1n Pfdn2 Pfdn5 Phf12 Phf23 Phka2 Phlda1 Pkn1 Pla2g15 Pld3 Pllp Plscr3 Pole3 Ppfia3 Ppm1a Prkrip1 Prpf19 Prr12 Pus10 Rab24 Rab27b Rabepk
Rabif Ralyl Rasgrf2 Rbck1 Rcc1 Rchy1 Rdh16 Resp18 Rexo2 Rhbdd2 Rin2 Riok2 Rnf180 Rnf2 Robo1 Rpl11 Rpl13a Rpl23 Rpl24 Rpl27a Rpl35 Rpl35a Rpl37a Rpl5 Rpl6
Rpl8 Rps15 Rps21 Rps23 Rps24 Rps25 Rps28 Rps3 Rps8 Rrp7a Rrs1 Rsph4a Rsrc1 Sart3 Sav1 Scly Sfxn2 Sgsm1 Sgsm2 Sh3glb2 Skp1 Slc15a2 Slc1a1 Slc25a12 Slc9a1
Smpd4 Snrnp70 Sod1 Ssbp4 Ssh3 Stmn1 Stmn4 Sugp2 Sult4a1 Sumo1 Swi5 Syn1 Tars1 Tbc1d10b Tbc1d13 Tbc1d14 Terf1 Thap4 Thoc3 Tkt Tmbim6 Tmem179 Trappc6b Trex1 Tro
Tsc22d1 Tspan10 Ttc3 Tuba1b TUBA3E Tubb2a Tubg2 Txndc12 Txndc5 Ube2h Usp21 Vill Vps37c Vsnl1 Vti1b Wdr47 Wnt9a Xpo1 Yipf4 Yipf5 Yme1l1 Zfp366 Zfp410 Zfyve1 Zfyve19
